Organism: Homo sapiens
Source: miEAA, TAM Function precursor

microRNAs (10):
hsa-mir-132, hsa-mir-302b, hsa-mir-302a, hsa-mir-302e, hsa-mir-367, hsa-mir-302c, hsa-mir-34a, hsa-mir-302d, hsa-mir-302f, hsa-mir-141

microRNA set: Neuron Development
